# heme transmembrane transporter activity

Organism: Xenopus laevis
Source: Gene Ontology annotations
Aspect: molecular function
Evidence codes: IEA electronic annotation

Enables the transfer of heme from one side of a membrane to the other.

Genes annotated directly: enables, IEA (4):
flvcr1.L, flvcr1.S, slc48a1.L, slc48a1.S

Further genes annotated to more specific terms (1):
abcb6.L

Identifier: GO:0015232
Synonyms: haem transporter activity
Parent terms: is a transmembrane transporter activity
Child terms with annotated genes: ABC-type heme transporter activity (1)
